Cerebron E3 ubiquitin ligase complex (CRL4-CRBN E3 ubiquitin ligase)
Therapeutic Target Database, clinical trial target

Gene: CUL4A/CUL4B-DDB1-CRBN

Drugs by highest clinical status
Phase 1: KPG-818; KPG-121
